Gene list: ACO1
Species: Homo sapiens
Database: Harmonizome dataset Pathway Commons Protein-Protein Interactions
Description: aconitase 1, soluble. The protein encoded by this gene is a bifunctional, cytosolic protein that functions as an essential enzyme in the TCA cycle and interacts with mRNA to control the levels of iron inside cells. When cellular iron levels are high, this protein binds to a 4Fe-4S cluster and functions as an aconitase. Aconitases are iron-sulfur proteins that function to catalyze the conversion of citrate to isocitrate. When cellular iron levels are low, the protein binds to iron-responsive elements (IREs), which are stem-loop structures found in the 5' UTR of ferritin mRNA, and in the 3' UTR of transferrin receptor mRNA. When the protein binds to IRE, it results in repression of translation of ferritin mRNA, and inhibition of degradation of the otherwise rapidly degraded transferrin receptor mRNA. The encoded protein has been identified as a moonlighting protein based on its ability to perform mechanistically distinct functions. Alternative splicing results in multiple transcript variants [provided by RefSeq, Jan 2014] (NCBI Entrez Gene Database, 48)
Link: http://www.ncbi.nlm.nih.gov/gene/48
Set type: interacting protein
Association: protein-protein associations from low-throughput or high-throughput protein-protein interaction data
Measurement: association by data aggregation

Genes (19):
AKT1, APP, C12orf57, CCDC69, CLTC, CTPS1, DCPS, FBXL5, FUBP1, H2AC4, LGALS1, MYBPC1, NEB, PRKCA, PSMG1, PXN, SGCG, STRAP, UBC
